GO term: skin morphogenesis
Species: Sus scrofa
Database: Gene Ontology annotations
Description: The process in which the anatomical structures of the skin are generated and organized. The skin is the external membranous integument of an animal. In vertebrates the skin generally consists of two layers, an outer nonsensitive and nonvascular epidermis (cuticle or skarfskin) composed of cells which are constantly growing and multiplying in the deeper, and being thrown off in the superficial layers, as well as an inner, sensitive and vascular dermis (cutis, corium or true skin) composed mostly of connective tissue.
Identifier: GO:0043589
Parent terms: is a animal organ morphogenesis; part of skin development
Aspect: biological process
Evidence codes: IBA biological aspect of ancestor; IEA electronic annotation; ISS sequence or structural similarity

Genes annotated directly (1):
- CDSN (corneodesmosin): involved in, IEA; IBA; ISS

Genes annotated directly: involved in, IEA (4):
AHDC1 COL1A1 ERRFI1 PSEN1
